# ATF7 (activating transcription factor 7)

Organism: Homo sapiens
Source: ChIP-Atlas target genes
Method: ChIP-seq peaks within 1 kb of the transcription start site, averaged over public experiments; at most 1,000 genes are listed

Genes ranked by mean peak score (1000):
TRMO, BRD2, RPS29, ATP5MC1, RBM42, H2AC16, CNTROB, ZC3H4, STX12, ARIH1, SULT2B1, ARG2, PRC1, MYL6, PUM3, TIPRL, RAB11B, CNDP2, ESYT1, TNFAIP1, IFT20, H4C5, CYCS, ANAPC10, ABCE1,
RPL24, HAUS5, TTC1, ENSA, GLYCTK, IFT57, HES4, CHMP3, DDX10, H4C8, PRKCI, WHR1, DXO, PAK1, RFX1, KATNIP, GTF3C1, ZFYVE27, RAB30, RNF44, NUDT18, AOPEP, CDIPT, MAGOHB, ADNP2,
NF1, ZNF687, PRRC2A, CIC, JUN, RPP14, HTD2, PDXDC1, APTX, ZNF335, ING4, ZNF547, TRAPPC2B, SREBF2, TRIP6, FUS, FRAT1, SLC35E2A, POLR1H, PFDN4, CENPE, LRPPRC, EED, ANKRD13A, MAPKAPK5,
MOCS3, DPM1, UQCRC2, IBA57, UROS, BCCIP, PARP2, NR6A1, PIK3R3, CCNI, NUP42, RAB5IF, YTHDC2, FBXO33, BCL6, ACTR1B, UBE2H, TADA3, ARPC4-TTLL3, ARPC4, UTP18, MBTD1, WASF2, RHBDD3, EWSR1,
KICS2, TM9SF4, KMT2E, ATG101, UFSP2, SCYL3, MYL12A, HDAC2, CENPN, ZNF219, SCYL2, DEPDC4, CDON, ZNF593, C1orf232, ALDH4A1, DOHH, PNN, TARDBP, MXD1, H2BC12, H2AC12, TSTD2, NCBP1, UBE2B,
CDKL3, NDUFB1, CPSF2, WRAP53, TP53, PPP1R13L, POLR1G, POLG, TAF15, ATP8A1, SLC35E2B, CD164, PPP5D1P, CALM3, OGA, TSPAN31, IFT52, ZGRF1, LARP7, LARS1, PDAP1, BUD31, GNB2, UQCRH, LRRC41,
ZNG1E, PPM1A, PRMT1, BDP1, FAM53C, CDC25C, PSIP1, MRPS11, MRPL46, RPL19, FOS, ZBTB37, PMVK, CAMK2D, PTCD3, POLR1A, CMSS1, CREB3L2, ATF7-NPFF, ATF7, NOL8, CENPP, H3C2, HECA, PHRF1,
EIF3B, FLCN, OCIAD1, PARK7, ESYT2, LTN1, ATP9B, EXOSC9, B3GAT3, AP2B1, PSMD3, NOCT, SELENOW, H4C2, C1orf74, SMC3, CLCN3, TEAD1, PTDSS1, MTERF3, TCP11L2, ZNF460, YY1AP1, DAP3, ZNG1C,
JUND, TMEM260, ACAD9, UMPS, RPN2, MROH8, ZNG1F, HYAL2, DNMT1, MYO9B, HAUS8, COMMD6, BSDC1, STK35, CDC5L, ALS2, KLC1, TRNT1, CSTF3, ULK4, CDADC1, ZDHHC5, UFD1, CDC45, BZW1,
MGRN1, UBAP1, UBE4A, ATG5, TIGD5, EEF1D, TMEM259, ZNF543, MAT2A, VPS37B, PHF8, DDX21, METTL1, EEF1AKMT3, LYRM1, DCUN1D3, CSNK2A1, SS18, TBC1D17, AKT1S1, FAM227A, CBY1, USP9X, ASH1L, ZNG1B,
CCT5, ATPSCKMT, GPR108, LSR, ZNF300, DNAJC27, ZFAND3, UCHL3, AHCYL1, GET3, CD2BP2, DGAT2, PSTK, BIRC2, RAB28, IQCH, AAGAB, CELSR3, UBQLN1, HPS5, GTF2H1, ID1, SIRT4, PKNOX1, CDC42,
CCNB1IP1, LRRC23, COPS5, FAM177A1, FOSB, GARIN5A, EMC10, SREK1IP1, CWC27, LSG1, TTC16, PTRH1, PRKDC, MCM4, MMGT1, MRTFA, FKBP3, OXR1, RNASEK, PRPF40A, ARL6IP6, FRAT2, SPATA17, GPATCH2, LAP3,
RAD23A, CRELD1, DPP9, ASAH1, C21orf91, OXSR1, BZW2, ANKMY2, TBC1D25, ATG16L2, ELP5, CTDNEP1, ZZEF1, CYB5D2, CNOT10, RPL22, KATNB1, PPIL2, LANCL2, NDC80, METTL4, THADA, SYVN1, PRR3, GNL1,
TRMT5, SLC38A6, USP15, MAP3K13, PAF1, ELP1, ABITRAM, MTMR14, TFCP2, PPFIA3, C19orf73, SRPK2, C11orf65, DUSP10, ZBTB21, AFF1, SHISA5, LRRC8A, KYAT1, RITA1, DDX54, NOAZFP, NRBF2, SUCO, SRI,
VASP, YWHAH, CCL4L2, EIF1, UQCRQ, GDF9, JOSD1, LOXL3, DOK1, BTG3, DNAAF3, UIMC1, ZNF184, ZNF165, BRAT1, PRR19, PAFAH1B3, MIA2, AMN1, SNX5, MGME1, COLGALT1, CCL4, TCF3, POR,
CENPW, NELFA, RNF139, MTHFSD, PRCP, DDIAS, POLR1B, H2BC14, H2AC14, GPSM3, TSPAN4, POLR2L, LIN54, SYT11, PGAP2, SLC35F5, DNAJC14, SDCBP2, PRDM10, MYL5, ATP5ME, DNAJC28, LRRC57, HAUS2, MYL12B,
PEF1, RMND5A, MAOA, RPL9, LIAS, ZCCHC17, SNRNP40, KLF6, SYN1, DDX42, CCDC47, POT1, GZF1, ABHD16A, NARS2, CCNL1, PPP2R5B, RBBP6, PPM1D, ZBTB5, RNF103-CHMP3, RNF7, ZNF576, IRGQ, ATF3,
CDCA7L, ZSCAN5A, PABIR3, TXNL1, CKS2, CDIP1, DISP3, SENP2, YIF1A, PRDX2, TBCCD1, DNAJB11, PPM1L, DCTN2, BCAS2, CMTR1, AKIRIN1, CFAP221, ZBTB4, POLR2A, SEC23B, NDST2, NOC4L, DDX51, ZFP14,
HIPK1, STXBP3, TMEM9, PRCD, PKIA, MTCH1, DDX19A, CNOT6, XRN2, PCNP, GIPC1, XPNPEP3, ST13, RASSF1, SPRED2, RALY, CIMAP1C, SLC25A37, HEXIM1, TMEM198, MBIP, CHPF, OPA3, LUC7L2, FMC1-LUC7L2,
FMC1, KLHL12, LARP4, PIF1, FAM76B, CEP57, RAVER1, CDK16, VAMP7, USP36, LETM2, KCNAB2, PLCD3, ACBD4, EIF3H, CCDC124, MIA3, RNPS1, PTCD2, MRPS27, CUL2, ZDHHC2, HDAC1, TAF11, FAM156A,
FCHSD2, MADD, SNAP29, PI4KA, DBP, SPATC1L, STX4, BEST1, NOLC1, GRIPAP1, H2BC15, H2AC15, LDAH, PIP4K2B, SPATA24, ZNF561, C12orf43, FBXO34, ETFDH, C4orf46, SF1, ANKRD12, PCYOX1L, NAT10, PDE4A,
ZNF182, SPACA5, ELOVL5, RFC3, RNFT1, RND2, EFCAB14, FAM110A, PTP4A2, MOSPD3, ZNF548, COX18, GON4L, H3C15, H3C14, ACOX3, C11orf24, PPA1, TMEM219, JOSD2, MVK, TPBG, OSGEPL1, INAVA, IRF2BPL,
FRMD6, CEP63, ANAPC13, MRPL54, APBA3, TMEM140, UGGT2, TTLL7, STEEP1, TMEM128, LUZP1, RCAN1, SYS1, ZNF121, IGF1, SETD5, PNPLA4, YME1L1, PTOV1, SLC35A4, APBB3, HNRNPH2, MRPL4, RP9, ZBTB10,
MTURN, STK38L, PPM1B, RNF166, CTU2, HSPH1, PLEKHG1, DENND5A, FAAP20, LAPTM4B, PYGO2, LOC101928120, HOMER1, DUSP1, PRRT1, PPT2, DHX36, MRPS15, IRGM, ANKRD17, MRPS30, FAM174A, GUK1, CCDC169-SOHLH2, CCDC169,
ZNF426, COQ7, ARNT, ATG7, ZBTB11, CFAP77, MED20, BYSL, RPRD1A, BRAF, KLK8, TRMT10A, MTTP, EEF2, ARAF, NME1-NME2, NME1, ING3, H4C15, H4C14, P4HB, ZNG1A, WARS2, MBLAC1, LTV1,
SLC25A36, S100A13, CHTOP, TUBB2A, TOX4, RAB2B, AP5S1, HSP90AB1, FBXO48, APLF, IL32, PAXIP1, TTI1, TMEM187, RPRD1B, HCFC1, ZNF483, DIAPH1, EPB41, SLBP, ZNF555, GOLPH3, KIF15, KIAA1143, RBP5,
CLSTN3, DUS2, DDX28, RAB6A, MPZL3, FANCI, RBKS, BABAM2, TIMM17B, PQBP1, ZNF143, OSM, BTG1, CALM2, KNL1, REEP6, PCSK4, IER5, COQ2, ZNF438, ZNF410, RALGAPA1, PPIB, WDR4, GPR3,
PCBP1, UBE2A, PACRGL, ZNF266, OXNAD1, DPH3, ISG20, ITFG2, RMND5B, ZDHHC7, SOD2, RPLP2, TAF8, XRCC2, RPL35, ARPC5L, CEP15, RACK1, HHIPL1, WASF1, CDC40, WASL, GCC1, ATP6V0C, SP2,
RFC1, RPL3, MLF2, CLEC4M, RPL27, LZTS3, PDE7A, CACYBP, NBR1, PLD3, VPS45, USP48, CCDC86, PLK4, DUSP8, VWA7, CREBZF, SIDT2, ZFP36L1, TUFM, SH2B1, ANKS1A, SPATA2, ZNF25, ADGRG3,
TAF10, MYEF2, CTXN2, POP5, MLST8, GPR137C, RCCD1, UBN1, GLYR1, FLRT3, KLHL18, KIF9, CFAP418, ZSCAN31, NSUN4, KMT5C, INPP5A, ZNF562, RELA, PLEKHH3, DHDDS, SLC30A9, UBR4, LRRC61, ACTR3C,
CSNK1D, RFFL, PPP1R2, CHMP1B, CLTB, MLEC, C19orf47, TBL1X, C9orf72, RARB, ZBTB38, MAFF, PEX39, CFAP74, UBB, MLF1, UTP23, NUP214, DNAI3, PURB, N4BP1, CHAF1A, MCM10, RUSC2, DDX5,
YTHDC1, CHAMP1, ROBO1, S100A8, SLC33A1, HOXC4, TRIM28, ATP2C1, STAT3, CASC3, INTS9, HMBOX1, ABLIM1, RAPGEF6, BACC1, HSD17B7, PES1, SIGMAR1, LTBP4, SKIC2, NELFE, SLC31A1, FKBP15, MORN2, DHX57,
PPAT, PAICS, KCTD2, ATP5PD, IQGAP2, RAB5B, SPI1, TIMM44, SYNGR1, APPBP2, ZFAND2B, LRIF1, IMPDH2, H4C11, DUT, MRPL55, DNAJB2, RABGAP1L, BCL2L13, CDC37, RNF187, MAGOH, SREBF1, JPT1, NBEAL1,
TACC1, GHITM, NEDD1, SERF2, SCAF1, SELENOP, WFDC3, DNTTIP1, PPP2CA, DUS4L-BCAP29, DUS4L, COG5, DUS3L, MRPS24, FAM193A, DUSP3, CSTF1, AURKA, PRKN, PACRG, SLC7A11, RBBP5, PCBP2, OGDH, FOSL1,
PARD6A, ACD, UBC, ZNF317, EIF3F, RPS11, CD2AP, DAAM1, GABARAPL2, BLK, GTF2IRD2B, NFX1, TIMM9, KIAA0586, NDUFB2, SMARCAL1, SARAF, SWI5, GOLGA2, MRPL1, TUT1, RPL13A, LRCH4, FBXO24, ZNF839,
TMF1, NCAPH2, LMF2, MEIS1, ADK, CCDC85C, TSSC4, ADCY5, SEPTIN6, EMC8, COX4I1, HINT3, MYH10, CALCR, GTF2B, ETF1, CIZ1, ARL17B, ARL17A, IGSF8, ZNF669, TCAIM, KLF11, ELL2, PRR14,
RBM23, COX8A, KBTBD3, AASDHPPT, CARNMT1, PTPRS, SMARCB1, TEX14, RAD51C, PSMD5, ZNF706, RAB1A, SMC1A, RIBC1, CCDC28A, ZNF200, AMMECR1L, GRK6, NUP133, ERLIN2, AJUBA, UBN2, RAD18, FAM107B, KLF7,
DENND4B, SCLT1, C4orf33, GTPBP2, BRCA1, CREB5, RPL23, OSER1, WASHC3, SAMD4A, SYNGR3, DTD2, GTF3C2, TBC1D32, CALCOCO1, MED18, AHI1, MBNL1, BAZ2B, CLPB, DCUN1D5, CCL3, VGF, STT3A, MKRN2OS,
PPM1K, FDXACB1, CFAP68, PPP2R5C, NKIRAS1, SRSF1, CLIC4, NUP153, C5orf15, PINX1, PBK, RSL24D1, TTK, PHKA2, NPAS4, DHX40, BBLN, GSTO2, SIAH1, ZFAND6, SPAG4, TMCC2, CIAO3, RNMT, MIMS1,
ZNHIT2, RRM1, SLC60A2, ARID4A, CCDC174, TRAPPC14, RPS27, GLO1, DTX4, EBF1, GOT1, SF3B6, FAM228B, SEC22C, ADAT1, CCDC59, XKR6, ZNF552, PARVB, TJP2, NR1D2, SASH1, NUTM2E, TPR, ODR4
